Organism: Homo sapiens
Source: Harmonizome dataset TISSUES Text-mining Tissue Protein Expression Evidence Scores
Set type: tissue
Association: protein-tissue associations from automated text-mining of biomedical literature
Measurement: association by text-mining

Genes (673):
RARS1 MEOX1 GATA4 JUN NEUROD2 ASCL1 MEF2C HOXA1 CYP26A1 CWC22 HOXB1 NANOG FUT4 FOS FAM177A1 CRABP1 NKX2-5 WNT3A MYOD1 BMP4 ZFP42 WNT1 JDP2 RARG PAX3
DAB2 PINX1 NDN VCL NEUROG1 HOXD4 FGF4 GLI2 HOXA5 POU3F2 MORN1 RARA NEUROD1 RBP2 MNX1 NES RXRA RARB CLDN6 AFP NIF3L1 SOX2 HOXB2 ATCAY BDP1
PRDM12 ZNF536 H1-0 TAF1A PLG ZFP57 CDH1 GPAA1 ZFHX3 HNF4A TAF1C SMARCA4 RABGGTB ODF2 DVL3 SNW1 MYH6 PEBP4 MYOG ETV4 FOXC1 ACTL6A SP1 AJUBA ZNF451
FN1 SOX6 CFAP20 RGS8 CREB1 PHC1 OSBPL7 CREBBP NRIP1 ASB5 REST GATA6 CBX5 CRABP2 NR6A1 EP300 LRP2 NR2F1 NEUROG2 CELF2 LAMA1 RNF10 NID1 MYEF2 CTDSP1
YY1 MEF2A AXIN1 TAF10 MAP2 TCF3 BNIP2 RETSAT QRSL1 LGALS4 LYRM1 TBX5 PREPL CDH2 EVX2 FOXQ1 ACTG1 BICC1 CAVIN3 REL CCNL2 HDAC9 MTF2 HNF1B MAZ
JUND RHOXF1 ST3GAL6 EYA2 KRT18 GTF2B SHH ACTB GBX2 FABP3 ADAM23 PCGF1 PAX6 DIXDC1 CBX3 UTF1 EPB41L4A OTX2 IGF2BP1 SAP18 POU3F3 FRS3 ETS1 NR2F6 HDAC3
SSBP3 G3BP1 GJA1 LGALS7 SRC PLAT ASXL1 B4GALT6 STRA8 COPS2 CTNNA2 CDK12 ST6GALNAC3 BCO2 DNMT3B SMAD4 THBD ST8SIA4 MSN OSBPL3 CDX1 CTNNB1 NR2F2 ULK2 ID1
TP53 ZHX1 BAP1 GLB1 DUOXA1 KDM6B NCOA3 ACTN1 BOP1 TBP ELAVL4 SRSF4 DVL1 ADNP GFAP WNT6 BMP2 NOSTRIN JUP CYFIP1 MYF5 GTF2I CCT3 UACA PHF8
MECOM PRMT5 ETS2 H3-7 PLEKHM3 PBX1 SRF KLF10 E2F5 FOXA2 H3-3B H3-3A HOXB5 WNT5B CCT6A ADAM28 CTSA ELAVL2 TTR TNNT2 DVL2 FOXM1 ZNF202 LRRC4 CDC42
TAB1 U2AF1 HOXA3 EPHB1 MXD1 FOXA1 GSTM2 E4F1 SOX17 FOLR1 PXT1 TAGLN PSEN1 ELP3 LAMP1 PDLIM4 GRIN1 PEBP1 SOX15 ACTC1 SHROOM3 PRC1 HES5 NOG DES
YAP1 ZNF699 SALL2 DNMT1 FUBP1 ACHE MEF2D KDM3A SIX1 RBBP6 ZBTB14 MLLT3 CYP26C1 SERPINH1 CCT5 RNF4 SUZ12 TAL2 NR2C1 CEND1 LAMP2 KLF13 PRPF19 WNT3 LRP5
BMPR1A CER1 EMB YWHAE CDK2 AFDN TACC1 ELP2 MYLK2 MYO6 SH3RF1 COL4A1 HSPA14 SEC61A1 CHKA ALDH1A2 EMP3 FGF1 GTF2IRD1 KRT8 CADM3 MSX1 NOTCH1 NR1D2 MEIS1
SMN2 RBP1 AFF1 MC1R BSX PBX3 WAC RDH10 RXRB LIN9 SOX1 SMAD6 DIAPH2 ZKSCAN7 PIGT ST18 DDIT3 TCOF1 CLDN7 JUNB OSTM1 SNRNP200 CDK13 EMP1 SRY
SP3 TNNI3 FKBP7 FKBP9 TLE3 NEFH IRF2 PCSK9 FOXC2 TP53BP2 TEAD4 EPHA6 NGF DAAM1 FKBP6 ACVR2A SETX SMARCA2 HLA-B CUX2 GNAI2 MBOAT2 PAX7 ID2 GAP43
MDK FURIN PCSK6 SPAG9 TUBA1A MAGED1 UBE2L3 FKBP3 MSX2 UBE2B DTNB KDM5A RBPJ LMAN1 MMP24 MYRF WNT7A CDK9 NR3C1 CCT4 ANXA11 SOX13 RDX GAS2 LAMB1
CDC34 MMP10 TRIM28 NELL2 LEF1 PAX4 NSG2 PBX2 ANOS1 TRIM24 BRD2 RHAG PGM2 GDAP1 IHH FNDC5 RANBP1 WNT11 SRSF3 CAVIN2 TOB1 WNT8A IGF2 EFNB1 ALPG
ALPL BMPER ALPP TAGLN2 PTPRA KDM5C DDX19B TIAL1 ZNF423 SMARCC1 PKM TTK CDK4 TJP2 PRSS50 MECP2 APRT RXRG LRP6 FOSB TCF4 HRAS TJP1 SLC22A4 FZD1
FKBP10 PCGF2 CDKN1A HOXB9 HDAC4 EPHB2 DPP6 TENT4A CCND2 NEUROG3 TBPL1 FGF8 MYC HSPA9 OSBP STRA6 SYVN1 MXD4 TRNAU1AP MARCKSL1 SIAH2 LAMC1 RERE GLRA1 BANF1
SCRT1 KHSRP LDLR FGF9 FZD10 MIXL1 NXN TH CTNND2 SMN1 VLDLR FOSL2 LMNA FUCA1 KAT2B MXI1 TJP3 PIAS2 LPCAT3 FGF20 P2RX2 TGFB1 INA POLI NECTIN1
MAPT NPPA HOXB3 FOXO1 FRMD7 CCL4 SOX3 NEFM RBMY1A1 TACR1 HOXB6 GALNT1 PIWIL2 E2F6 GLI3 NR0B1 TAF1L FGF19 EWSR1 FABP5 POLR2A DKKL1 MTSS1 TAF1 CDK5
LMNB1 SDC3 B4GALNT1 PDCD4 APBB1 MUC7 DROSHA DGCR8 GFRA1 PIWIL1 DKK3 CD59 SOX9 E2F4 FGF7 C5AR1 S100A4 IGFBP5 DNTT BSG NDUFB11 GDNF MARCKS ANXA5 TIMP2
BCL2 ELANE IGF1 PTGDS TAP1 SYP ACVR2B TIMP1 FZD8 FKBP2 WNT8B B4GALT1 CHAT SORBS1 HOXC8 WNT9B OCLN STIP1 MAP4K4 DNASE1 ATF1 GAD1 ID3 HDAC1 NFIB
HNMT MACF1 EPHA2 RELA MAX CTNNA1 MYH10 PPARD UBTF PALS1 CTBP2 NFIA SCGB1D1 FBP1 ARNT2 DUOX1 MAPK10 OXTR RCOR1 TICAM2 GRIA2 PXN IL6ST THRA CHRNA4
PPIA TUBB RND3 HOXB13 CENPB RNF112 SMAD2 SGCE NUP214 GANC VEZF1 DNMT3A PPARA MMP11 TDG CNBP THRB LGALS3 HOXA4 CKAP2 GRIA4 ESCO2 NFIC SIRT7 FZD2
NFIX JAM3 HIF3A SIAH1 HES6 ASCL2 CRYZ GAS1 CDH6 STX3 TRPM3 ESR2 MMP2 BMPR2 CASP3 SET TF SORL1 SIX5 MED1 ARID1A THBS4 TLE1 CUL3 EFNA2
MYBL2 MYL3 PEG3 MDM2 BRD4 LALBA ERVW-1 H4C8 H4C15 H4C5 H4C3 H4C2 H4C1 H4C6 H4C4 H4C12 H4C11 H4C9 SDHAF2 MED28 H4C14 H4C16 H4C13 ELF3 ADGRE5
EPO SP100 GAD2 TMSB10 PLS1 MIP CYP26B1 SOX11 SNORA29 GCNT1 GSTA3 CDON GSTA4 GRB7 GSTA2 TMEM132D RAE1 NUP98 BCKDHB HNRNPU TSC22D3 NEXN GSTA1

Set: embryonic carcinoma cell line
